GO term: SUMO-targeted ubiquitin ligase complex
Species: Aspergillus nidulans FGSC A4
Database: Gene Ontology annotations
Description: A nuclear ubiquitin ligase complex that specifically targets SUMOylated proteins; the complex is formed of homodimers or heterodimers of RNF4 family ubiquitin ligases and is conserved in eukaryotes.
Identifier: GO:0033768
Parent terms: is a nuclear ubiquitin ligase complex
Aspect: cellular component
Evidence codes: IBA biological aspect of ancestor

Genes annotated directly (1):
- ANIA_06905 (putative RING finger domain protein): part of, IBA
